Cell type: Endocardial cell, Endocardium
Species: Mus musculus
Database: CellMarker 2.0
Cell Ontology: CL:0002350
Papers: Sox17 Controls Emergence and Remodeling of Nestin-Expressing Coronary Vessels. Circulation research 2020 (PMID 32921258)
Tissue: Endocardium
Condition: normal

Marker genes (2):
- Nfatc1-Cre: experiment (PMID 32921258)
- Npr3-CreER: experiment (PMID 32921258)
